Organism: Homo sapiens
Source: Harmonizome dataset GO Biological Process Annotations
Set type: biological process
Association: gene-biological process associations from curated gene annotations
Measurement: association by literature curation

Genes (7):
- ADA (adenosine deaminase)
- CCL5 (C-C motif chemokine ligand 5)
- CXCL13 (C-X-C motif chemokine ligand 13)
- DPP4 (dipeptidyl peptidase 4)
- FERMT3 (FERM domain containing kindlin 3)
- PIEZO1 (piezo type mechanosensitive ion channel component 1 (Er blood group))
- PODXL (podocalyxin like)

Set: regulation of cell-cell adhesion mediated by integrin
Any process that modulates the frequency, rate, or extent of cell-cell adhesion mediated by integrin. (Gene Ontology, GO_0033632)
Link: http://amigo.geneontology.org/amigo/term/GO:0033632
